# SARS-CoV perturbation; 409 Down Genes from GEN3VA; Human Vero E6 cells; Accession: GSE30589 Platform: GPL570 Entry 2

Organism: Homo sapiens
Source: Enrichr library COVID-19 Related Gene Sets 2021
Set type: gene sets from coronavirus studies: infection signatures, host interactors and screen hits
Resource: https://maayanlab.cloud/covid19/

Genes (385):
ACAT2, ACSL5, ACTL6A, AHCY, AIFM1, ALAS1, ALKBH3, AMZ2, ANLN, ANP32A, ANP32E, ANXA3, AP1M2, AP1S1, APOM, APOO, AQP1, ARHGDIA, ARL6IP5, ARMCX6, ASF1A, ATIC, ATP6AP2, ATP6V0B, ATP6V0D1,
ATP6V1A, ATP6V1B2, ATP6V1C1, ATP6V1D, ATP6V1E1, AURKA, BABAM1, BANF1, BCAS2, BCS1L, BEX1, BNIP3L, BOLA3, BORA, CAPG, CCDC124, CCND1, CD164, CD63, CD81, CDC123, CDC20, CDC26, CDCA2, CDCA3,
CDCA8, CENPW, CETN2, CFL2, CHCHD2, CHMP4A, CHMP5, CHRDL1, CIB1, CKLF, CKS1B, CMSS1, CNOT10, COPRS, COPS5, COQ5, CORO1C, COTL1, COX7A2, COXFA4, CRIP1, CRIP2, CRYAB, CRYZ, CSDE1,
CTSL, CTSO, DAD1, DAP3, DCK, DCTN3, DCXR, DDX1, DDX18, DEPDC7, DHCR24, DLG2, DLGAP5, DNAJA1, DNER, DPM3, DPP3, DPY30, DYNLL1, DYNLT1, EBNA1BP2, EID1, EMC2, EMC4, EMG1,
ENO1, EPCAM, ERLN, ETFA, EXOSC5, EXOSC8, FABP5, FAM216A, FAM8A1, GALNT7, GEMIN2, GGPS1, GHITM, GINS1, GNG12, GNPDA2, GOLT1B, GPKOW, GPX1, GRPEL1, GSKIP, GSS, GSTO1, GTF2E1, GYS1,
HAT1, HAUS1, HAUS7, HAVCR1, HDAC1, HEXB, HMGB1, HMGB3, HSP90AA1, HSP90AB1, HSP90B1, HSPB1, HTRA1, IDH3B, IGFBP3, IGFBP6, IMMP1L, ISCA2, ISCU, KIF20A, KNSTRN, KPNA2, L3HYPDH, LAMTOR2, LAP3,
LCMT1, LGALS1, LIAS, LMAN1, LSM7, LYPD1, LYPLA1, LYZ, M6PR, MAD2L1, MAGED1, MAGOH, MAGT1, MANBAL, MARCKSL1, MBD4, MCM5, MCUR1, MECR, MIF, MIPEP, MMP1, MMP10, MOB1A, MPV17,
MRPL13, MRPL2, MRPL27, MRPL34, MRPL37, MRPL42, MRPL46, MRPL9, MRPS23, MRPS33, MRPS35, MRPS9, MSH2, MSN, MYL12A, NDC80, NDUFA13, NDUFA8, NDUFAB1, NDUFAF2, NDUFB10, NDUFB3, NDUFB5, NDUFS2, NDUFS3,
NFU1, NIF3L1, NKAP, NME1, NOP10, NOP58, NOSIP, NPM3, NQO1, NRBP1, NTS, NUCB2, NUF2, OAT, OAZ1, OCIAD2, ORMDL2, PA2G4, PAICS, PARK7, PCNA, PDE2A, PDIA5, PDIA6, PDZK1IP1,
PEBP1, PFN1, PGAM1, PGRMC1, PHB1, PHLDA3, PI3, PIGF, PIGU, PIH1D1, PLGRKT, PLS3, POLD2, POLE3, POLR2E, POLR2G, POLR3C, POR, PPA1, PPP1R7, PPP2R1A, PPT1, PRC1, PRDX4, PRDX5,
PRIMPOL, PRKAG1, PRPS1, PRR13, PSAP, PSENEN, PSMA2, PSMA4, PSMA6, PSMB3, PSMB5, PSMB6, PSMB8, PSMC1, PSMC6, PSMD1, PSMD10, PSME2, PSME3, PTRHD1, PTTG1, RAB5C, RABAC1, RABL3, RAP1B,
RBKS, RBM42, RBX1, RCN2, REEP5, RHBDD2, ROMO1, RPA2, RPS27L, RRM1, S100A11, S100A3, SAR1A, SARNP, SAT1, SDC2, SDHAF2, SEC11A, SERPINH1, SF3A2, SGCE, SH3BGRL, SH3BGRL3, SLC25A11, SLC25A15,
SLC29A1, SMARCA5, SMIM20, SNRPD2, SNRPG, SPC25, SPTSSA, SRM, SRP54, SRP9, STIP1, SUB1, SUCLA2, SUMO3, TAF12, TAF13, TAGLN, TAGLN2, TBC1D19, TEX30, TFPT, TGFBI, THYN1, TIMP1, TIMP2,
TIPIN, TMBIM6, TMED2, TMEM109, TMEM126A, TMEM14A, TMEM14B, TMEM205, TMEM208, TMEM230, TMEM243, TMEM258, TMEM33, TMEM39B, TOMM34, TP53, TPI1, TPRKB, TPX2, TRAPPC3, TSLIG1, TSPAN4, TSPAN6, TST, TTC1,
TTYH1, TUBA3D, TUBB, TUBB2A, TXNDC17, UBE2A, UBE2C, UBE2E2, UBE2L3, UBE2N, UBE2S, UBE4A, UBLCP1, UBQLN2, UCHL3, UCHL5, UFC1, UGT8, UPP1, UQCRC1, UQCRQ, VAMP8, VDAC3, VKORC1, VRK1,
WBP2, WDR12, WDR54, YIF1A, YIPF3, YWHAQ, ZCCHC9, ZMAT2, ZNHIT1, ZW10

Study: GSE30589
